microRNA set: regulation of neuronal action potential (GO:0098908)
Species: Mus musculus
Database: miEAA, GO Annotations indirect mature

microRNAs (3):
- mmu-miR-125a-5p
- mmu-miR-146a-5p
- mmu-miR-684
